# phosphatidylinositol-3-phosphate biosynthetic process (GO:0036092)

Organism: Danio rerio
Source: FishEnrichr library GO Biological Process 2018
Set type: genes annotated to a Gene Ontology biological process

Genes (10):
- pik3c2a (phosphatidylinositol-4-phosphate 3-kinase, catalytic subunit type 2 alpha)
- pik3c2b (phosphatidylinositol-4-phosphate 3-kinase, catalytic subunit type 2 beta)
- pik3c2g (phosphatidylinositol-4-phosphate 3-kinase catalytic subunit type 2 gamma)
- pik3c3 (phosphatidylinositol 3-kinase, catalytic subunit type 3)
- pik3ca (phosphatidylinositol-4,5-bisphosphate 3-kinase, catalytic subunit alpha)
- pik3cb (phosphatidylinositol-4,5-bisphosphate 3-kinase, catalytic subunit beta)
- pik3cd (phosphatidylinositol-4,5-bisphosphate 3-kinase, catalytic subunit delta)
- pik3cg (phosphatidylinositol-4,5-bisphosphate 3-kinase, catalytic subunit gamma)
- si:rp71-17i16
- zgc:158659 (zgc:158659)
